Disease: hypertrichotic osteochondrodysplasia Cantu type
Species: Rattus norvegicus
Database: Alliance of Genome Resources disease annotations
Description: An osteochondrodysplasia that is characterized by congenital hypertrichosis, neonatal macrosomia, and cardiomegaly.
Identifier: DOID:0060569
Synonyms: Cantu syndrome; hypertrichosis-osteochondrodysplasia-cardiomegaly syndrome; hypertrichotic osteochondrodysplasia
Parent terms: is a osteochondrodysplasia; is a hypertrichosis; is a Cardiomegaly
Evidence codes: IEA electronic annotation

Associated genes (2):
- Abcc9 (ATP binding cassette subfamily C member 9): implicated via orthology, IEA based on ABCC9 (Hsa), Abcc9 (Mmu), abcc9 (Dre)
- Kcnj8 (potassium inwardly-rectifying channel, subfamily J, member 8): implicated via orthology, IEA based on Kcnj8 (Mmu), kcnj8 (Dre)
